Gene list: MP:0004007 abnormal lung vasculature morphology
Species: Mus musculus
Database: Enrichr library MGI Mammalian Phenotype 2017
Set type: genes associated with a phenotype

Genes (45):
Shh, Adora2a, Nkx2-1, Foxm1, Tnni3, Slc2a10, Mapk8ip3, Fendrr, Ada, Thbs1, Epas1, Bmpr2, Trip11, Smad9, Wnt2, Errfi1, Lpl, Cavin1, Creb1, Rspo2, Sftpc, Mgp, Prrx1, Vip, Cav1,
Lfng, Npc2, Wwtr1, Wnt7b, Adam17, Fbn1, Dhcr7, Cavin2, Tgfb3, S100a1, Foxf1, Nos3, Fras1, Fgf18, Npas3, Aggf1, Gata4, Gucy1a1, Nol3, Npc1
